Organism: Sus scrofa
Source: Gene Ontology annotations
Aspect: cellular component
Evidence codes: IBA biological aspect of ancestor; IEA electronic annotation

Genes annotated directly (1):
- KLHDC8B (kelch domain containing 8B): is active in, IBA | located in, IEA

GO term: cellularization cleavage furrow
A plasma membrane invagination at the site of separation of a multi-nucleate cell or syncytium into individual cells.
Identifier: GO:0110070
Parent terms: is a plasma membrane region
